Disease: Brachydactyly-arterial hypertension syndrome
Species: Homo sapiens
Database: Orphanet rare diseases and associated genes
Description: A rare genetic brachydactyly syndrome characterized by the association of brachydactyly type E with hypertension (due to vascular or neurovascular anomalies) as well as the additional features of short stature and low birth weight (compared to non-affected family members), stocky build and a round face. The onset of hypertension is often in childhood.
Identifier: ORPHA:1276
Parent terms: is a Dysostosis with brachydactyly with extraskeletal manifestations; is a Rare genetic cause of hypertension; is a Rare disorder potentially indicated for kidney transplant

Associated genes (1):
- PDE3A (phosphodiesterase 3A): disease-causing germline mutation(s) (gain of function), PMID:25961942
